Organism: Homo sapiens
Source: Harmonizome dataset CCLE Cell Line Gene CNV Profiles
Set type: cell line
Association: gene-cell line associations by copy number variation of gene across cell lines
Measurement: copy number variation by microarray

High copy number (72):
KCNJ3, TELO2, DDX11L10, MIR4273, LINC00960, FRG2C, LINC00698, MIR1324, FAM86DP, MAGI1-AS1, GSTT1, LOC391322, GSTTP2, LRIG1, SNTN, THOC7, C3orf49, ACOT1, SYNPR, KBTBD8, MAGI1, ATXN7, PRICKLE2-AS3, MIR4272, EBLN2,
SYNPR-AS1, LINC00870, PSMD6-AS2, GBE1, ADAMTS9, SLC25A26, CNTN3, PRICKLE2-AS2, PRICKLE2-AS1, LINC00994, ZNF717, PSMD6, SUCLG2, ROBO1, PRICKLE2, SHQ1, MIR5688, GXYLT2, PPP4R2, ADAMTS9-AS2, MIR1284, PROK2, GPR27, RYBP, EIF4E3,
TAFA4, PDZRN3, ROBO2, MIR3136, TMF1, TAFA1, HTR1F, FOXP1, UBA3, EOGT, FRMD4B, C3orf38, ZNF654, LMOD3, ARL6IP5, CADM2-AS2, KC6, CHMP2B, POU1F1, MIR4795, CGGBP1, PIK3C3

Low copy number (155):
TNNI3K, FPGT, LRRIQ3, ERICH3, CRYZ, TYW3, FPGT-TNNI3K, CAPNS1, CLCN3, MIR3612, TRDN, ZNF644, MOXD1, ROS1, DCBLD1, GOPC, SEMA5A, NTNG1, LOC646762, ACACA, TEK, GUCY1B2, DNAH7, FSTL5, ITGB3BP,
ENPP6, TMEM132C, EFCAB7, DDAH1, LINC01242, REXO6P, APOD, RPS17, GOLGA6L9, MLLT3, CYP2E1, CPA6, SDHAP1, GSG1L, MIR557, MPC2, ANKRD36BP1, SFT2D2, TIPRL, LOC100505918, XCL2, XCL1, ADCY10, RCSD1, TBX19,
MIR876, DPT, GPR161, LINC00626, C9orf72, IFNK, LRRC19, MIR4473, EQTN, MOB3B, MIR873, TMTC2, MIR4276, CEP44, FHOD3, MPZL1, DNM3OS, MIR214, MIR199A2, MIR3120, FMN2, TNFSF4, TNFSF18, PLAA, PIGC,
FBXO8, PRDX6, VAMP4, MYOC, METTL13, LOC730159, ANKRD45, KLHL20, SELE, DCAF6, NBPF10, IFT74, HPGD, TOP1P1, FASLG, SUCO, CAAP1, C1orf105, FMO6P, FMO2, SNORD47, SNORD44, SNORD76, SNORD75, SNORD79,
GAS5, SNORD78, SNORD74, SNORD77, GAS5-AS1, SNORD81, ZBTB37, SNORD80, CENPL, GORAB, METTL18, TSEN15, PTGS2, ODR4, PRG4, OCLM, TPR, GS1-279B7.1, IVNS1ABP, SLC9C2, NOTCH2NLA, FMO3, MIR1295A, MIR1295B, EDEM3,
STX6, RNF2, TOR1AIP2, PRRX1, TRMT1L, DARS2, MIR3121, SCYL3, FIRRM, PRRC2C, RC3H1, FLJ23867, SELL, IER5, SLC19A2, LHX4-AS1, CCDC181, BLZF1, SHCBP1L, RGS8, PDIA3P1, PRKAB2, SMG7-AS1, NCF2, SMG7,
APOBEC4, ARPC5, COLGALT2, RASAL2-AS1, HYDIN2

Set: U118MG
Human neuronal glioblastoma (grade III) cell line. (BRENDA Tissue and Enzyme Source Ontology, BTO_0004605)
